Gene set: Supravalvular Aortic Stenosis
Species: Homo sapiens
Database: Harmonizome dataset DisGeNET Gene-Disease Associations
Link: https://www.disgenet.org/browser/0/1/0/C0003499
Set type: disease
Association: gene-disease associations curated from genetic association studies
Measurement: genetic association by data aggregation from genome-wide association and other genetic association studies

Genes (22):
- PDLIM1 (PDZ and LIM domain 1)
- MLXIPL (MLX interacting protein like)
- FBLN5 (fibulin 5)
- LDLR (low density lipoprotein receptor)
- PCSK9 (proprotein convertase subtilisin/kexin type 9)
- LDLRAP1 (low density lipoprotein receptor adaptor protein 1)
- LIMK1 (LIM domain kinase 1)
- TBL2 (transducin beta like 2)
- CASQ2 (calsequestrin 2)
- BAZ1B (bromodomain adjacent to zinc finger domain 1B)
- GTF2IRD1 (GTF2I repeat domain containing 1)
- CALCA (calcitonin related polypeptide alpha)
- RFC2 (replication factor C subunit 2)
- PTPN11 (protein tyrosine phosphatase non-receptor type 11)
- ABCG8 (ATP binding cassette subfamily G member 8)
- ELN (elastin)
- FBN1 (fibrillin 1)
- CLIP2 (CAP-Gly domain containing linker protein 2)
- ABCG5 (ATP binding cassette subfamily G member 5)
- ITGB3 (integrin subunit beta 3)
- GTF2I (general transcription factor IIi)
- APOB (apolipoprotein B)
